Drugs and their targets in the Therapeutic Target Database (DSigDB)
Organism: Homo sapiens

anagrelide: inhibitor of PDE3A; drug s of PDE3A
SureCN7321293: inhibitor of PDE3A
cilostazol: inhibitor of PDE3A; drug s of PDE3A
CHEMBL98373: inhibitor of PDE3A
CI-930: inhibitor of PDE3A
CHEMBL97546: inhibitor of PDE3A
CHEMBL111506: inhibitor of PDE4A
CHEMBL419416: inhibitor of PDE4A
GSK256066: inhibitor of PDE4A; drug s of PDE4A
CHEMBL127994: inhibitor of PDE4A
dyphylline: inhibitor of PDE4A; drug s of PDE4A
CHEMBL109280: inhibitor of PDE4A
CHEMBL124575: inhibitor of PDE4A
CHEMBL339083: inhibitor of PDE4A
8-(3-nitrophenyl)-6-(pyridin-4-ylmethyl)quinoline: inhibitor of PDE4A
CHEMBL323451: inhibitor of PDE4A
CHEMBL286224: inhibitor of PDE4A
CHEMBL110937: inhibitor of PDE4A
ENPROFYLLINE: antagonist of ADORA2B; drug s of ADORA2B, PDE4A; inhibitor of PDE4A
SureCN7109948: inhibitor of PDE4A, PDE4D
Xanthine, 1-methyl-3-propyl-: inhibitor of PDE4A, PDE4D
CHEMBL496735: inhibitor of PDE4B
[R]-Mesopram: inhibitor of PDE4B
8-Bromoadenosine 5'-(dihydrogen phosphate): inhibitor of PDE4B
FILAMINAST: inhibitor of PDE4B
Benzyl-(2-phenyl-quinazolin-4-yl)-amine: inhibitor of PDE4B, PDE4A
CHEMBL161465: inhibitor of PDE4B, PDE4A
CHEMBL117108: inhibitor of PDE4B, PDE4A
Nitraquazone: inhibitor of PDE4B, PDE4A
CHEMBL118944: inhibitor of PDE4B, PDE4A
CHEMBL414613: inhibitor of PDE4B, PDE4A
CI-1044: inhibitor of PDE4B, PDE4A
CHEMBL88153: inhibitor of PDE4B, PDE4A, PDE4D
SCH-351591: inhibitor of PDE4B, PDE4A, PDE4D
Cdp 840: inhibitor of PDE4B, PDE4A, PDE4D
Piclamilast: inhibitor of PDE4B, PDE4A, PDE4D
UNII-G6GSO9SDNJ: inhibitor of PDE4B, PDE4A, PDE4D
CHEMBL199015: inhibitor of PDE4B, PDE4A, PDE4D
denbufylline: inhibitor of PDE4B, PDE4A, PDE4D
CHEMBL40200: inhibitor of PDE4B, PDE4A, PDE4D
